Phenotype: increased erythroid progenitor cell number
Species: Mus musculus
Database: Mouse Genome Informatics, Mammalian Phenotype annotations of single-gene genotypes
Description: greater numbers of progenitors of the erythrocyte lineage
Identifier: MP:0003135
Synonyms: increased erythroid precursors
Parent terms: is a abnormal erythroid progenitor cell morphology

Genes whose perturbation gives this phenotype (47):
- Ly6a (lymphocyte antigen 6 family member A): Ly6a<tm2(RUNX1)Grau>/Ly6a<+> PMID:15477599
- Lcn2 (lipocalin 2): Lcn2<tm1Mrgr>/Lcn2<tm1Mrgr> PMID:21507940
- Sac3d1 (SAC3 domain containing 1): Sac3d1<tm1Hnaka>/Sac3d1<tm1Hnaka> PMID:18838617; Sac3d1<tm1Hnaka>/Sac3d1<+> PMID:18838617
- Tet2 (tet methylcytosine dioxygenase 2): Tet2<Gt(AN0709)Wtsi>/Tet2<Gt(AN0709)Wtsi> PMID:21723201; Tet2<Gt(AN0709)Wtsi>/Tet2<+> PMID:21723201
- Tcim (transcriptional and immune response regulator): Tcim<tm1Icle>/Tcim<tm1Icle> PMID:24937306
- Jam3 (junction adhesion molecule 3): Jam3<tm1Lex>/Jam3<tm1Lex> PMID:19109565
- Nmnat3 (nicotinamide nucleotide adenylyltransferase 3): Nmnat3<Gt(3020)Tgen>/Nmnat3<Gt(3020)Tgen> PMID:24739386
- Sh2b3 (SH2B adaptor protein 3): Sh2b3<tm1Paw>/Sh2b3<tm1Paw> PMID:15705783
- Steap3 (STEAP family member 3): Steap3<tm1.1Atel>/Steap3<tm1.1Atel> PMID:18617898
- Il2rb (interleukin 2 receptor, beta chain): Il2rb<tm1Mak>/Il2rb<tm1Mak> PMID:7770771
- Zfpm1 (zinc finger protein, multitype 1): Zfpm1<tm1.1Esv>/Zfpm1<tm1.1Esv> PMID:20010697
- Gata1 (GATA binding protein 1): Gata1<tm2Sho>/Gata1<tm2Sho> PMID:11342429; Gata1<tm2Sho>/Y PMID:11342429
- Ank1 (ankyrin 1, erythroid): Ank1<M1Wlst>/Ank1<M1Wlst> PMID:21193012
- Smap1 (small ArfGAP 1): Smap1<tm1.1Sata>/Smap1<tm1.1Sata> PMID:23434593
- Gt(ROSA)26Sor (gene trap ROSA 26, Philippe Soriano): Gt(ROSA)26Sor<tm2(H1/tetO-RNAi:Kdm1a)Arte>/Gt(ROSA)26Sor<+> PMID:22699452
- Klf13 (Kruppel-like transcription factor 13): Klf13<tm1Coll>/Klf13<tm1Coll> PMID:18285334
- Med30 (mediator complex subunit 30): Med30<m1Btlr>/Med30<m1Btlr>
- Spta1 (spectrin alpha, erythrocytic 1): Spta1<sph-ha>/Spta1<sph-ha> PMID:7059672; Spta1<sph>/Spta1<sph> PMID:7059672
- Prkab1 (protein kinase, AMP-activated, beta 1 non-catalytic subunit): Prkab1<tm1b(KOMP)Wtsi>/Prkab1<tm1b(KOMP)Wtsi> PMID:27666489
- Pklr (pyruvate kinase liver and red blood cell): Pklr<slc>/Pklr<slc> PMID:7579416
- Mir451a (microRNA 451a): Mir451a<tm1Eno>/Mir451a<tm1Eno> PMID:20679397; Mir144/Mir451a<tm1.2Doca>/Mir144/Mir451a<tm1.2Doca> PMID:20513743; Mir451a<tm1.2Doca>/Mir451a<tm1.2Doca> PMID:20513743
- Hbb (hemoglobin beta chain complex): Hbb<tm1.1(HBG1,HBB*)Ryan>/Hbb<+> PMID:19098001
- Tmcc2 (transmembrane and coiled-coil domains 2): Tmcc2<em1Tar>/Tmcc2<em1Tar> PMID:35563652
- Atp4a (ATPase, H+/K+ exchanging, gastric, alpha polypeptide): Atp4a<m1Btlr>/Atp4a<m1Btlr> PMID:21976678
- Hbb-b1 (hemoglobin, beta adult major chain): Hbb-b1<tm1Shs>/Hbb-b1<tm1Shs> PMID:12127975
- Epor (erythropoietin receptor): Epor<tm1Jae>/Epor<tm1Jae> PMID:7553874
- Ggct (gamma-glutamyl cyclotransferase): Ggct<em1.2Smoc>/Ggct<em1.2Smoc> PMID:34409610
- Ccne1 (cyclin E1): Ccne1<tm1Clur>/Ccne1<tm1Clur> PMID:18559482
- Oprm1 (opioid receptor, mu 1): Oprm1<tm1Lyu>/Oprm1<tm1Lyu> PMID:9126934
- Ncor2 (nuclear receptor co-repressor 2): Ncor2<tm1Rev>/Ncor2<tm1Rev> PMID:24191050
- Mir144 (microRNA 144): Mir144/Mir451a<tm1.2Doca>/Mir144/Mir451a<tm1.2Doca> PMID:20513743
- Fbxo7 (F-box protein 7): Fbxo7<tm1a(EUCOMM)Hmgu>/Fbxo7<tm1a(EUCOMM)Hmgu> PMID:21652635
- Lyn (Lyn proto-oncogene, Src family tyrosine kinase): Lyn<tm1Sor>/Lyn<tm1Sor> PMID:19100679; Lyn<mld4>/Lyn<mld4> PMID:19201855
- Ahsp (alpha hemoglobin stabilizing protein): Ahsp<tm1.1Mjwe>/Ahsp<tm1.1Mjwe> PMID:15545996; Ahsp<tm1Mjwe>/Ahsp<tm1Mjwe> PMID:15545996
- Kmt2a (lysine (K)-specific methyltransferase 2A): Kmt2a<tm1Clgr>/Kmt2a<+> PMID:16981007
- Arid4a (AT-rich interaction domain 4A): Arid4a<tm1Alb>/Arid4a<tm1Alb> PMID:18728284
- Tmpo (thymopoietin): Tmpo<tm1.1Foi>/Tmpo<tm1.1Foi> PMID:18849980
- Cebpa (CCAAT/enhancer binding protein alpha): Cebpa<tm2Btp>/Cebpa<tm2Btp> PMID:22715416
- Epo (erythropoietin): Epo<tm1Jae>/Epo<tm1Jae> PMID:7553874
- Dck (deoxycytidine kinase): Dck<memi>/Dck<memi> PMID:22407915
- Gata2 (GATA binding protein 2): Gata2<tm3.1Sho>/Gata2<tm3.1Sho> PMID:20838598
- Xpo7 (exportin 7): Xpo7<em1.1Gmkf>/Xpo7<em1.1Gmkf> PMID:35973480
- Ptpn6 (protein tyrosine phosphatase, non-receptor type 6): Ptpn6<m1Btlr>/Ptpn6<m1Btlr> PMID:18806225
- Kit (Kit proto-oncogene receptor tyrosine kinase): Kit<tm4.1Bsm>/Kit<+> PMID:22652566
- Vhl (von Hippel-Lindau tumor suppressor): Vhl<tm1Mcs>/Vhl<tm1Mcs> PMID:17992257
- Sin3b (transcriptional regulator, SIN3B (yeast)): Sin3b<tm1.2Rdp>/Sin3b<tm1.2Rdp> PMID:18332431
- Jak2 (Janus kinase 2): Jak2<tm1.2Ble>/Jak2<+> PMID:20541703; Jak2<tm1.1Jlvl>/Jak2<tm1.1Jlvl> PMID:20472827
